Organism: Homo sapiens
Source: Enrichr library Rare Diseases GeneRIF ARCHS4 Predictions
Set type: genes associated with a disease
Resource: https://www.ncbi.nlm.nih.gov/gene/about-generif

Genes (200):
CHN1, AK5, SLC6A17, KLC2, PNMA8B, NRGN, KCNH3, NDRG2, SNPH, VAMP2, PPP3R1, MINK1, SLC1A2, RPH3A, CIC, SYN2, CHRM1, HECTD4, GDI1, KCNA2, LGI3, FAM131B, CPNE6, CEND1, CAMTA2,
HPCA, MAPK8IP3, TUBB4A, SPTBN4, WNK1, TMEM59L, SV2B, ADAM11, UNC13A, CAMKK2, DLGAP1, CALM3, TOLLIP, DYNLL2, PI4KA, ADGRB2, DNAJC6, CABP1, RAP1GAP, SIRPA, SLC17A7, PIP5K1C, RALGDS, NDRG4, FBXO41,
GABRD, CAMK2B, KCNJ9, B3GAT1, LMTK3, ARF3, DNM1, NCS1, KNDC1, SEPTIN5, PDZD4, ATP2B2, NRXN2, TEF, RUNDC3A, OLFM1, EPB41L1, SCN1B, KIAA0513, ATN1, CLSTN3, LYNX1, KIF5A, STX1A, DNAJB2,
THRA, YWHAH, KCNS1, RAB3A, SBF1, WBP2, APLP1, YWHAG, CHD5, MAPK8IP2, ITPK1, GRIN1, SNAP91, BCL2L2, GIT1, CA11, FBXL16, TMEM151B, KCNC3, PKD1, DCTN1, IQSEC2, MTSS2, SYNGR1, PPFIA4,
PCDHGC5, PHF24, ABCA2, UNC5A, GABBR1, RP5-1187M17.10, ATP1A3, ATP6V0A1, GNAO1, TLE5, ARHGEF11, KCNT1, CNTNAP1, STX1B, NAPB, PACSIN1, CLIP3, TPPP, KIF1A, CASKIN1, KCNJ4, ANKRD24, MAPRE3, SYT1, GNB1,
RAB6B, SYP, KIF3C, DGKZ, SCAMP5, DIRAS1, CPLX1, CPLX2, NACC2, RASGRF1, PPP1R9B, PLEKHB1, IGSF8, SLC12A5, ACAP3, DLG4, BRSK1, SNCB, KCTD2, SNAP25, FAM168B, CADM3, DNAJC5, NPTXR, MAP3K10,
GRINA, PHYHIP, TNPO2, SYN1, AGAP2, IDS, PLEKHM2, SLC6A7, ASPNAT, ABR, VSNL1, CAMK2A, ATP2B3, ATXN7L3, KCNC1, KCNQ2, TAOK2, ARHGEF25, AGAP3, PPFIA3, RIMS3, MADD, MAP1A, SULT4A1, PSD,
ZER1, SLC25A23, NCDN, STXBP1, PPP2R5B, CCK, IQSEC1, HPCAL4, MAPK8IP1, PAQR6, BSN, SPRYD3, NGEF, GAS7, SPTAN1, FAM168A, TOM1L2, HCN2, MTURN, FAIM2, PRKAR1B, SLC8A2, SLC22A17, FAM163B, PPP2R2C

Gene set: Chorea minor
